Organism: Mus musculus
Source: miEAA, GO Annotations indirect mature

microRNAs (35):
mmu-miR-3473c, mmu-miR-150-5p, mmu-miR-3473b, mmu-miR-294-3p, mmu-miR-206-3p, mmu-miR-362-5p, mmu-miR-1896, mmu-miR-1a-3p, mmu-miR-295-3p, mmu-miR-466k, mmu-miR-3110-5p, mmu-miR-302a-3p, mmu-miR-3083-5p, mmu-miR-466d-5p, mmu-miR-301b-3p, mmu-miR-129-2-3p, mmu-miR-5127, mmu-miR-1981-5p, mmu-miR-883a-3p, mmu-miR-466l-5p, mmu-miR-1971, mmu-miR-302b-3p, mmu-miR-291a-3p, mmu-miR-105, mmu-miR-883b-3p,
mmu-miR-466i-5p, mmu-miR-302d-3p, mmu-miR-3085-3p, mmu-miR-30e-5p, mmu-miR-3064-5p, mmu-miR-129-1-3p, mmu-miR-149-5p, mmu-miR-883a-5p, mmu-miR-5125, mmu-miR-34b-5p

microRNA set: adenosine to inosine editing (GO:0006382)
